GLIS3 (GLIS family zinc finger 3) (part 2 of 3)
Homo sapiens, GTRD 20.06

Method: at least one ChIP-seq meta-cluster of the factor in the promoter, -1000 to +100 bp from the transcription start site

Bound genes, continued:
ENSG00000266771, KATNIP, SMG6, STK32C, MIR4489, ENSG00000265982, ENSG00000258648, SERPINB9, ENSG00000264538, LOC101928450, KLHL42, MIR100HG, AZGP1P1, ZNF513, AC083880.1, ANPEP, NAPRT, ZIC2, PTPRU, HIF1A-AS3, RBM4, ABCA7, RCN1, MIR885, AC026620.1,
ERFE, DLL4, SRCIN1, SLC25A10, CRISPLD1, RBBP5, SNORA21, LRP1, ERC2, CBFA2T3, STOML2, FBXO10, LINC02352, ENSG00000251670, ZBTB46, AP000892.1, RPL28, GABRA5, WNT10A, C21orf58, PKP3, ENSG00000226419, MTNAP1, AC026191.1, ENSG00000263212,
CASTOR1, KRT8P7, ENSG00000267001, ENSG00000213888, TVP23B, MTRES1, AC023137.1, ATXN7, ENSG00000267395, PCM1, CDH23, DPCD, NFKBIE, DHDDS, GRID2IP, AC148477.4, DHX35, AAGAB, RSPO1, ERRFI1, PSMG2, RRM2B, INTS12, ESRG, LINC02985,
MELTF, TMEM132A, VSIR, UBTF, AP002478.2, RYK, LINC00639, DDX52, SNX19, SOWAHD, OAZ2, DUSP8, SMAGP, DNASE1, CLCN4, SDHD, WDHD1, FRG1-DT, AC027801.3, PLIN3, KLHL17, KLHL13, FBXO32, MBNL3, BRD2,
TLCD2, ZFX, ENSG00000227175, ENSG00000269921, ARHGAP1, CHL1, SYNC, DRC4, ENSG00000182109, LCK, RFC2, DCTPP1, VEGFA, NINJ1, RPL32P26, PTPA, ENSG00000244560, ACTG1P25, CTNNB1, LINC01716, IGLV7-43, PRR5L, GAK, CAV1, ITGA4,
ENSG00000259652, PLEKHG5, COL9A3, MUTYH, BBS12, ST3GAL4, CARMIL2, RNF144A, ENSG00000200867, YBX1, FAM89A, CYYR1, KBTBD11-AS1, OBSCN, CEL, CAMTA1, MIR9-3HG, KCTD17, PRSS36, KDELR1, BNC2-AS1, CUL3, DPP6, PLEKHA1, SIRT1,
GAL3ST1, GPR78, MARCHF7, VGLL3, VARS1, ENSG00000249189, ENSG00000237265, GEMIN2, LRRC74B, MYBPC3, AC144450.1, RNH1, ENSG00000230157, FXYD1, CFAP157, SMIM14-DT, ELL3, KCNMA1, TRBJ1-3, LINC02412, FKBPL, ENSG00000272078, AC023403.1, PFKL, UNC5A,
TNNT1, EIF2AK1, MEF2C-AS1, CHROMR, PPA2, ZBTB48, GZMM, AL449423.1, HIPK1-AS1, HSD17B1, FGD3, COQ8A, RPL27A, DPY19L4, AC122138.1, KCNJ5-AS1, ESCO1, PPP1R18, AL354861.3, LNX1, HMGA2-AS1, LAT2, ENSG00000255864, CD93, PORCN,
HIP1R, ALDH7A1, PRR15, SLC44A4, ENSG00000275038, PTGDS, DYNC2I2, ENSG00000280229, CSAD, RGS9, CASP7, ENSG00000272721, LONRF3, ANAPC4, CLDN19, MIR3665, CDX1, AL161756.1, SMPD3, TGFBR3L, MIR4462, CENPI, PVALEF, KCTD11, PXYLP1,
ENSG00000224680, AC007029.1, PLEKHG3, TMEM52, RCAN1, GABRG3, IGF2BP1, PEAK1, SMG1P1, COL25A1-DT, LRRC24, IL12A-AS1, ZBED3-AS1, MEIS3P2, RPS6KA6, ENSG00000256984, KCNA2, TMEM123-DT, LOC124903931, ENSG00000232352, COL6A2, R3HDM4, KISS1R, ITGA11, RAB9A,
EBF4, PLCL2, LOC124902108, PPIF, BRINP2, TAFA4, RAB25, CASKIN2, ADIPOR1, SEMA5B, MCF2L, EMILIN1, SNCA, ZNF576, EXOC3L1, ENSG00000283229, PPP1R15B, COL18A1, LURAP1L, EED, AC002128.2, TLDC2, FNTA, C11orf98, GRM7,
CRYZL2P, SCUBE1-AS1, AC113607.1, ENSG00000228043, MIR6892, RBM26-AS1, DDA1, HOXD13, BDNF, ENSG00000258086, B4GALT6, PDE6D, LINC00479, ENSG00000247317, LZTR1, RACGAP1, SLC4A7, LINGO1-AS3, MIR551A, DDX19A, LRP8, ENSG00000223519, FOXP4, AL627171.1, KCTD8,
MIR3689D2, SCRIB, SURF4, PGGT1B, AP000769.2, CFAP68, GINS4, SNX6, NOC3L, USP51, OPTN, TMEM123, LILRB3, MYCN, LOC105376892, BTG2-DT, PTENP1, THSD4, ENSG00000213076, SNHG7, LRRC10B, BIK, PTPRS, PLCG1-AS1, ENSG00000275157,
GSTCD, CYP11A1, SNRPB, KDM5B, PCAT7, SH3BP1, ACSM1, PRKCB, PABPC1L, PAFAH1B1, EFEMP1, PHLDB1, ENSG00000235689, HNRNPLL, LAMA3, IGFALS, VPS37C, CABLES1, RBBP4, WDR86-AS1, SPIDR, EFHD2, TRPV3, STIMATE, ADGRG1,
DNMT3A, PPP1R13L, NR5A1, CDIPTOSP, MYH7B, CKAP2L, SIAH1, DDX3X, NDOR1, ENSG00000231881, SERINC1, CLEC11A, TRIOBP, ENSG00000267532, HSD11B1L, GDPD5, ENSG00000265342, DAND5, PSD, INS, SOX8, TANGO6, CDYL2, PITHD1, CSDC2,
CROCCP2, IRX4-DT, OSGEPL1, ENSG00000169093, CPLX2, METTL16, TEDC2, ADNP2, D2HGDH, ENSG00000280435, VTI1A, SNTB2, ERMAP, ATG4D, DNAH7, TESMIN, MIR7-3HG, PDZD7, NRN1, SELENOK, MCCC1, LINGO1, TRIM2, ENSG00000259319, ENSG00000251151,
ARRB1, OAF, PARP10, KCNA1, MUC5AC, AL162431.1, WAS, LINC02175, SLC9A5, CDC25C, TMSB15B, DYRK2, LRIG2, RECQL4, KCNQ1DN, ENSG00000215878, FOXO4, LBHD2, ENSG00000224505, PIMREG, AC108136.1, NFKBIL1, GRK6, ENSG00000231441, ADCY3,
HLF, MATK, KCTD2, LINC01273, GSN-AS1, NCMAP, PIGG, GCNT3, TMBIM1, MLF2, MECP2, PPP1R12A, AC073050.1, DELE1, CDHR5, LRIG1, ECHDC3, PFKP, ENSG00000269139, UQCR11, SUV39H2, RSAD2, APBB1, RRP7BP, SIGIRR,
THAP1, THOC6, MEPCE, ZKSCAN8, PIK3CD-AS2, SPOCD1, ZSWIM8, PKN3, TMEM238, DNMT3B, MPHOSPH6, CDKN2A, TMEM175, AC027682.6, MIR5684, TTLL7, ENSG00000279792, INTS3, SRC, AL365295.1, CEP120, POLD2, TEX264, ARFRP1, PJVK,
MT1F, LMTK1, ZNF804B, SHC2, BOC, TMEM61, ENSG00000259349, SGSM3, POR, SLC9A1, HBS1L, PPP2R2A, CDK17, KCNH2, SLC2A4, GPR55, PCSK6, GRHL2-DT, BNC1, MAPK8IP3, TMEM88, LOC105371022, UIMC1, PANO1, BARX2,
A1BG-AS1, RNF217-AS1, GPRC5C, LOC102724700, THAP10, TUBB8, TMCC2, MCF2L2, NT5DC2, CARD10, BDH1, CALHM2, POLD1, CECR3, CCDC120, CLDN4, SYNGAP1, DAO, ENSG00000271474, PPME1, RUSC1-AS1, AL445645.1, CKB, ZBED6, ARHGAP32,
PLEKHM1P1, GALNS, CLVS2, ENSG00000273015, DHRS13, KLHL21, CEP112, ARHGAP33, PNMT, TMIE, ENSG00000196605, SPIRE2, CPSF4L, SETD1A, HCFC1R1, ENSG00000278918, RGS3, ADNP, RELA, EEF1A2, STXBP5, SOX18, ALDH4A1, NCLN, CHD9NB,
CDH3, GJA4, FGF8, WDR48, KIF2C, EFCAB13, EPB41L4B, TTYH2, MAFG, PILRB, NKX2-5, ZNF593, LMNTD2, SORBS3, ST18, PTPN9, COL24A1, DCAF6, SLC27A2, DRD4, LINC-PINT, PRSS2, RAB27A, AFG3L2, ENSG00000231566,
BMP1, RFX4, IGFBP3, ENSG00000166272, LIMK1, CTHRC1, GABRB1, DOCK7, CTDSP1, TIGD6, GAPDHP53, POU6F1, GRM2, VWA7, SOCS4, EWSAT1, CYB5R2, KIF21B, KRT16, ARHGAP4, RBM24, ADPGK, CACNG8, ATF1, CALHM1,
APCDD1L, TSKU-AS1, HEXIM2, PEAK3, BANK1, NFATC1, SCAANT1, TULP1, CHRNB4, ANXA4, AC104534.1, DYNC2I1, PMAIP1, H1-0, AC020658.5, EDAR, MIR7976, ARSK, FAM120C, MDK, WNT7A, PRAM1, AQP7, ACAA2, GEMIN7,
SLC30A1, CNOT7, LEF1-AS1, ADCY9, DLG4, ENSG00000274760, PHF10, MAFA, PELP1-DT, RASSF3, ENSG00000224167, SFT2D3, FRAT1, FYN, DOK7, BMI1, IGSF11, SLIRP, IGDCC4, AL807752.2, EFNA1, LINC00520, TCF7L1, LOC101929609, TCF7,
API5, RNA5SP124, OCIAD2, RNF215, SLC25A23, PCSK1, ADSS2, ENSG00000229220, WTIP, ANO10, CCNI2, PRPF31, NCKAP5-AS2, H2BC8, REN, ENSG00000261416, PGRMC1, ECI2-DT, CAMK2B, AP1B1, MYO1F, AL359915.1, SDC1, SUCLG1, PARM1,
BARHL1, C20orf141, SOS1, JMJD1C-AS1, RN7SL484P, CGNL1, ENGASE, MYO1B-AS1, IGLV1-36, RTN4R, LINC02408, AP2A1, IRF7, ADAP1, ORAI2, KLHL25, AL138760.1, SSR1, AGPS-DT, MARK4, SLC45A3, AGTRAP, OPHN1, ANKAR, MAK16,
AC025259.1, LOC124900562, AC111152.2, TLE2, STAP2, CRYZL2P-SEC16B, ENSG00000236017, SPR, TYMP, AP003119.1, CTF2P, ENSG00000188185, MSH2-OT1, CXXC4, METTL8, TMEM184A, TTC24, EYA1, NSG1, SYNE3, ERV3-1, CHRNB1, DGKQ, TAGLN2, CSGALNACT1,
AVPR2, OTOG, CHAF1A, ZNF853, MTCO1P3, C10orf105, LINC01635, ENSG00000269749, ENSG00000267432, GGT7, LRFN4, ZFYVE28, TLE3, AC026740.1, ENSG00000206828, ERICH4, TNNC1, MIR5188, LRRC46, MMEL1, PROCA1, LOC124904695, EXT1, C20orf204, NUDT16,
MISP3, NDFIP2, MBOAT2, ATP13A1, GAMT, AKAP5, HPD, CTU2, RNA5SP478, MFAP4, FRS3, PTGR1, PAX9, LINC01558, STXBP5-AS1, GPR26, SFRP1, APOBEC3G, ENSG00000230084, PTGER1, DAB2IP, ALDH9A1, ENSG00000235280, LEFTY2, DNAJC4,
PPP1R16B, NXPH2, CST2, PHLDB3, C7orf25, SLC5A5, DLX4, ENSG00000272269, TCP11L1, C8orf33, GET3, FARSB, IARS2, ENSG00000274922, MAB21L4, NIM1K, FER, SLC25A37, PDCD2, AC004882.2, C13orf46, FADS1, HYI-AS1, SPESP1, GPD1L,
PDIA5, CDKN1B, AL135960.1, RUNX3, UBTD1, KCNV1, ASL, CEBPG, ADAMTS15, ENSG00000197182, HHATL, ENSG00000206120, TECR, KCNJ11, RRM2, IDH3A, FOXI2, LYL1, CTTN, MPO, CFAP298, INIP, UBE2D2, LRCH4, IQGAP2,
ENSG00000227713, KCTD1, LINC03009, LINC03025, RGL1, SUCLG2-DT, AL157414.1, MDGA1, ABCA2, RO60, PITPNM3, EML6, ENSG00000224497, LCN9, PRKCQ, UCKL1, CHRM1, TFG, ENSG00000257048, SETD1B, RESP18, FAM81A, ATP1B2, ANKRD65, PEMT,
AMHR2, TPRN, MAD1L1, DIPK1A, TMEM106A, ITGB2, SMARCAD1-DT, ENSG00000255730, SLC34A3, STX10, MEF2A, NPM2, AGBL5, ENSG00000204422, SEPTIN9-DT, PDLIM2, LIG4, AC008667.1, BMPER, C2CD3, DYRK4, SYCE3, ZIC1, DMRT1, ANK3,
COPS5, RNF207, PROC, GPS2P2, BCL2L1, RHBDL1, ADCY5, TSPAN18, KCNF1, PRTG, PRRC2B, AC110285.5, SEC14L1, SEPTIN9, ZDHHC6, VOPP1, MELK, CFAP74, ZNF239, OXTR, PAXBP1, THEMIS2, SCAMP5, PKP4-AS1, HAGHL,
CCNI, AC011840.2, SLC36A4, ENSG00000251196, GRB7, ATG4B, GCHFR, FREY1, HSPA12A, DCUN1D1, DLX1, CBX5, LYPD6B, TSHZ3, VHRT, AP005264.1, G0S2, GRM3, TRIM7, TBC1D25, PNRC1, DRC3, CRYBG1, AL590560.2, TCF15,
ARHGEF1, PDCD1, AHNAK2, SYNPO2L-AS1, TGIF1, ANO1, MUC12-AS1, POU2AF1, MAGI2, AC005486.1, ENSG00000269303, ENSG00000237854, HLCS, ACYP2, HDGFL2, RPL22, MYEOV, DPY19L2P4, LINC01353, NEDD4L, RPS21, DOK2, TIAF1, DUSP6, AL157392.5,
SRRM5, BCAN-AS2, TFPT, SSTR4, MYBPHL, PLCH2, GNAL, AC021146.12, NRF1, CBLL1, GPR50-AS1, DNAH10, ENSG00000263082, SCN5A, H2AC20, KBTBD2, LHX1, LOC105372725, ENSG00000253320, ENSG00000260093, TNNI2, DEPP1, AC004466.1, SPRY2, REX1BD,
PAPOLA, ACVR1, MAGED1, RTKN, NDUFAF4, TOB2, ENSG00000265179, BMP4, PAX1, FXYD4, PRSS29P, FRG1, VASP, ABI2, SEZ6L, MIR4492, MIR129-1, ANKMY2, TMEM69, TAF1C, ENSG00000270897, FAN1, MAPKBP1, PLCB3, NXF1,
CHD2, SPTBN4, ENSG00000225857, SFSWAP, AL021920.1, ENSG00000177822, RPS20, MKNK2, HTR7P1, ENSG00000228703, BICD1, VRTN, DYNLT5, AL109614.1, C3, TRPM2, C19orf84, ACBD5, SNORA48, SLC38A5, LILRB1, AC004494.1, NDUFB10, PUS1, ENSG00000269403,
LINC01460, INS-IGF2, USHBP1, MUC17, MIR3689F, SPCS1, SPA17, CLTCL1, SMIM13, CYB5R3, ZNF581, ENTPD6, SLC12A7, PTBP1, ENSG00000234233, POP4, LIMCH1, S1PR3, SYMPK, EGLN2, MIR3158-2, TMEM39B, TCF4, MZT2A, TMCC3,
MTF2, ATP11A-AS1, RORC, UBE2E1, MND1, C11orf16, PLAT, ENSG00000271959, CUEDC1, PDGFC, VEZF1, HSPB6, FAM110A, ENSG00000247228, BNIP3L, AC116312.1, B4GALNT3, MAP2K1, PCSK7, ENSG00000187534, ANKRD18B, DNAJB6, ENSG00000198454, ENSG00000234821, CSNK1G2,
MAP4K1, CUEDC2, SLAIN1, CARS2, CCDC174, TIMM44, GPSM1, PARD3, EFCAB14, RAB11FIP4, ALDH3B1, RASSF3-AS1, AC008060.4, RABGAP1L-DT, ENSG00000249740, LRRC71, LINC01728, AL583722.2, LOC124900275, PLK3, AC073508.3, ENSG00000251548, UPK3A, CPSF2, ENSG00000279334,
MON1A, TNFRSF12A, C2orf76, WIZ, ITGB2-AS1, MTFR1L, PRSS27, TCEA3, ENSG00000277192, CTDP1-DT, TIAM2, CHD4, SECISBP2L, TFAP2A, ANKH, GSDMD, ZDHHC11, MIR200B, WIF1, CTSK, FXYD6-AS1, PRKCI, ENSG00000259239, LAMTOR2, HCFC1,
ID2, BIRC7, THUMPD3, FNDC5, KIFC2, XRCC3, TOGARAM2, DPYSL5, FKRP, EVC, NCKAP5L, SCGB1C1, C19orf85, ENSG00000266149, PTCH2, WBP1, AC011333.1, CAMK1D, RESF1, POLR2F-AS1, AC012506.1, ENSG00000260233, IFT70A, NLGN1, CRYZ,
ADAMTS7, GADL1, LINC02798, PTPRCAP, AC009812.1, NR6A1, ENSG00000125514, HAS3, ACHE, ENSG00000267303, KRT8, CD101-AS1, MOV10L1, ENC1, ZC4H2, UBE2E2-DT, B4GALT3, WFIKKN2, ACSS1, ENSG00000241690, HYAL3, NGEF, RNU6-304P, DAZAP1, SPTBN2,
LGI4, MSX1, LSM4, ENSG00000250538, KLF3, TRAPPC2L, DDX31, ODAD1, NPC2, SIX5, SMARCD3, TNN, SUSD6, LINC00857, SHOC2, ARFIP1, LINC02870, PRPF39, RAB1A, RAE1, FBN2, CUL1, ENSG00000246263, ENSG00000258957, BAIAP2L2,
ATP2A3, CABP1, LOC105373346, FGFR1, DAB1, ZNF775, OLFM2, ZMIZ1-AS1, TNS3, GPR6, STRA6, LINC01126, AL049536.1, LEPROTL1, S100A5, ENSG00000188002, GPSM3, ENSG00000228624, RGL4, GAU1, TVP23A, RAD17, PLCXD1, AC009065.3, SMIM1,
PLEKHA5, CTBP2, ADGRL1, CDRT15P3, ANP32E, AP000879.2, POU3F2, MAPK15, VPS9D1-AS1, IL15, PLAC9, VAMP2, CXXC5-AS1, SEPTIN8, FLJ33534, RETN, MICALL2, AC010719.1, EPHB4, EVC2, CSNK2A2, SACK1E, AC026785.3, BRAT1, GRB2,
AL022313.4, SGF29, ENSG00000239911, NCOA4, HACD2, ENSG00000239523, TREX2, ARHGEF39, PANK3, AL157871.6, KIAA1217, GPR19, ENSG00000236394, FERMT3, H3P20, ENSG00000254854, HAAO, ACRBP, SLC9A3-OT1, AGO2, ENSG00000272192, ENSG00000260443, SHFL, CHTF8, SPMIP5,
PDCD10, FLII, HEYL, AL359764.1, ENAH, ZDHHC17, LINC02323, C1QTNF1, AL645608.5, MTHFSD, GPHA2, ARL8A, ARHGAP44, SLC1A5, PEX5, CAPZB, EML3, TXNDC17, LIFR-AS1, OSMR, DUSP22, SCFD1, MIPOL1, INPP5J, A2MP1,
NOXO1, LOC105372710, ENSG00000279422, SSR4, CASP9, TADA3, MIR199B, NEUROG2, WSCD2, SRSF1, TFPI2, TAB1, FNBP1L, LENG8, AC103809.1, PWWP3A, B4GALNT4, NGB, AIF1L, FSTL3, GMPPA, NEUID, RHOBTB3, RBBP7, GPR137,
ENSG00000233797, AC090907.1, SLC16A1, WNT11, LINC01775, RTL8B, SEMA6C, FSD1, SIRT4, ZNF25-DT, AP001893.3, ZNF579, NGFR-AS1, CAPRIN2, PSD4, MIR141, XXYLT1, PPP1R1C, PBX1, CCER2, ENSG00000203804, OTUD5, CBARP, AL353771.1, ISL1,
RFXANK, ZFAT, VAC14, WASF2, KY, LCAT, SMIM5, SMAD3, ALPP, ATG101, ENSG00000178882, C1orf53, PLPP4, BDKRB2, AIFM3, PCBP1, CNTNAP5-DT, AL160291.1, LRRC14, PLEKHG4B, LDLRAD4, ILDR2, CNTNAP2, WDR13, WDTC1,
ZNRF1, ENSG00000203706, DOCK6, RMND5B, AP005329.3, ABR, ENSG00000238045, ENSG00000280040, UBC, LINC03034, AL590666.3, PKD1P3, RNASEK-C17orf49, SHC3, RNVU1-27, TBC1D9B, SECTM1, HLA-DMA, UBP1, ARK2C, MIR3190, LINC02846, PRICKLE2, ANAPC5, GRID2,
FKBP4, ELP2, VPS37B, VSTM2A, SRI, CASZ1, NEK2, FBLIM1, ENSG00000280607, TMEM74, ENSG00000242797, HES3, NICOL1, ACVR1C, SREK1, TMEM255B, MAP2K5, RIPOR3, ST7L, CTTNBP2NL, COL25A1, LINC00229, KIFC3, FLT3LG, RTN4RL1,
EMILIN2, ENSG00000283635, ZBTB10, SPART-AS1, NTN1, ENSG00000260170, SYP, FOS, TMEM25, SGK1, NDC1, ASPDH, TST, TRAIP, CFL1, ENSG00000249319, AC022182.1, MIR3912, MTRR, NEK4P2, NUAK1, MRGPRF-AS1, LINC02028, DNM2, ENSG00000251161,
TOMM6, AC125494.1, MIR665, AJM1, TRIM17, ENSG00000271200, LINC01414, UBL4A, TDP2, FAM13C, NPHP4, AC243585.2, TRIM29, NKPD1, NPTX1, NPM1, HMBS, H2BC21, CDR2L, MIR1915, KIAA0040, CNTNAP5, NR4A1, MOB1A, LOC101929566,
LRRC9, ENSG00000260806, AC242988.1, MICA, ENSG00000225981, AC009961.1, MAPK8, ADAM33, SEMA4D, PTPRG, CRHR2, SLC25A34, TRBV30, RAB34, AC022509.4, GJB6, PIGK, ENSG00000224786, AL591845.1, ENSG00000278966, MIR135B, SBNO1, NPTX2, SH3TC1, PVALB,
PLEKHA7, ENSG00000251535, CD81, TLE1, ACTB, ARHGEF37, PSD3, RPS2P52, TSNAX, KCNA3, GLI2, TTC28, COPS7B, KCNH1, AC005381.1, AC004803.1, CCDC57, CTTNBP2, COPE, CCNG2, ZNF649, KRTAP12-3, LILRA2, CDK12, MTIF2,
MYL9, SPSB3, LINC01145, SDHAP3, LDLRAD3, AC093585.1, MAPK8IP2, ENSG00000250061, ENSG00000283263, RNU11, NAV2, GALNT3, SLITRK2, LRRC78P, ABTB1, MCL1, HOXA7, INTS7, CACHD1, ARPC5, B3GAT1-DT, NDUFC1, KDR, ID4, PIP4P2,
TPST2, BOK, SLC35B2, LRRC77P, DLG1-AS1, TMEM187, HTRA1, ENSG00000227036, SMAD2, GSEC, DENND4B, ACADSB, MIR4634, TMEM108, RERE, NUS1, GFER, SPRYD3, ENSG00000279179, GON7, XKR5, AL645608.8, ZBTB38, ARHGAP22, WASL-DT,
RNF138, DUSP9, STK36, FAM193A, AMPD2, MIR27A, JUN, ENSG00000267280, B4GALT5, MSANTD4, HSD17B1-AS1, FAM131C, STAT5B, EVX1-AS, LMAN1L, ENSG00000279692, MACROD1, FGF17, BX255925.1, ZNF696, PDYN, CFP, AL807752.3, GRIN3B, SUN1,
DCAF17, ENSG00000260285, RN7SL665P, TMEFF1, ZNF488, AP003419.2, TBKBP1, FOXE1, RPL26P8, ASS1, STAG1-DT, UVSSA, ADAMTSL5, AL109945.1, AL591684.1, TCF7L2, JUP, PTBP3, NCOR2, AQP1, SDAD1P1, BAIAP3, REPS1, REXO4, PRSS56,
PDE6G, LIMD2, AC243571.2, ENSG00000237438, MIR210HG, AC007780.1, FXYD7, LOC124900209, ULK1, COL18A1-AS1, RASGRP2, PRAG1, LINC03146, LBX1, AL021578.1, FZD10, AQP11, NEK2-DT, ENSG00000283040, ATXN10, KIF1A, DLG5, IKZF2, ENSG00000198211, ENSG00000233871,
FP565171.1, ANXA2, KIRREL2, SYNGR3, NBN, MSI2, SHKBP1, SLC2A1, UNC93B6, NUMBL, GALNT9, CAMK2G, SIGLEC8, LAG3, LMNB1, ZNF668, IQSEC3, GCLM, IGDCC3, ENSG00000235926, MRPS22, CAMK2A, MMS19, AC005597.1, RNF217,
CD109-AS1, ZNF385A, RNASE4, P2RX4, ENSG00000221857, HAPLN2, EIF4G1, HYPK, G6PC3, RPH3AL, AD000671.3, LINC00939, ZG16B, SKIL, GAA, RNVU1-31, ALKBH2, DUSP1, TCIRG1, USP2, MYADM, UBE2O, ANKRD6, PFN1, AKAIN1,
STAG3L5P, NEURL1, ENSG00000249249, SDK2, MEGF6, TSC22D3, ZNF16, ENSG00000228616, SP8, TASOR2, GSTK1, ZHX1, DNAJA3, MYO1C, KMT2A, MIR191, BCRP3, SCAND1, NELFE, SMIM10, TRAPPC9, ZBTB39, AC025048.1, CORO1A, ORAI1,
SAXO3, SLC22A23, LMNTD2-AS1, ECI2, SNRNP48, LRRC8B, CTSZ, RASAL1, ATR, LINC01494, MED12L, ENSG00000257921, RNU6-951P, LINC01249, MIR425, SLC24A4, KMT5C, DRAM1, SLC29A3, IRX6, SH2B2, PLEKHO1, BMP2K, CARMIL1, LHX4,
RAP1GDS1, CERS4, MRPS17, HCRT, MUS81, ZBTB3, ZDHHC2, EMC3, PPIB, ENSG00000260519, SCN4B, PYGO1, DTX4, GRB14, PPIL6, TEX14BP, CTSC, RBPJ, WNT9A, MARK2P19, APCDD1, RPL5P22, LOC124902727, SRGAP2, DDIT4L,
PPM1J, CD276, SATB1, KMT2B, C1QL3, TRPV6, NECTIN4, ANKRD24, SPRTN, LOC100288123, PPIE, AL390719.2, ACAD9, IL12RB1, TRPV2, SHB, TPSP1, ENSG00000249519, SNX18, CACNA1H, CLCN1, MOGAT3, NAV1, MIR3944, ADAMTS19,
FAUP3, SMC3, EIF6, CDH3-AS1, CCDC74BP1, WWP2, RFT1, SNX9, AQP3, VANGL2, PLEKHN1, DHX36, MARCKSL1, AQP12B, MELTF-AS1, GPR20, SLC66A2, PABPC1, C9orf78, AEBP1, ZNF217, LLPH-DT, AC008659.1, CRIP3, RHBDD2,
ASPSCR1, PLPP2, ASPHD1, LHX5, NDFIP2-AS1, FUS, GIT1, KAZALD1-DT, DCLRE1B, LOC105376944, PDE4A, ZNF511-PRAP1, HS6ST2, RAB32, MIR4488, OBSCN-AS1, SAMD4B, BCL11A, MARCHF6-DT, PPRC1, PXDC1, WDR37, AC007527.1, FBLN2, SYNE3-AS1,
SCDAL, RASGEF1B, ENSG00000236382, TMEM62, STOML1, ROCK2, BX322234.2, WDR91, PNPLA6, ENSG00000220347, MIR4309, AURKB, ENSG00000274605, TTC28-AS1, UTRN, SMARCD1, ENSG00000271616, CARHSP1, PLA2G2A, LOC101929494, PTHLH, MAGI2-AS3, CSTPP1, NPHS1, FBXO46,
TPM1, BZW2, DYNLL2, ANK2, LOC107986837, ZFP36L1, RASA3, TIPE1, PPHLN1, CCDC28B, RNA5SP18, MUC6, PRKCZ, HNF4G, SYVN1, ENSG00000215158, ZNF410, MARCHF8, ZNF446, PKHD1L1, PPM1F, AL683887.1, PNKP, AC090844.2, ENSG00000175604,
GABRP, ENSG00000258018, RNU7-88P, FAM222B, ENSG00000257582, LIN7B, MIR3689B, TGM2, LINC01779, ATF3, AL360181.1, CDC14B, FBF1, PORCN-DT, MAP3K3, YWHAG, INSRR, KPNA2, SLC22A11, LINGO1-AS2, TRCG1P, RAB26, FNBP1, ENSG00000267506, EPN3,
IBA57, TNS2, LOC112268270, DBH, DDX19A-DT, ENSG00000258704, SRSF5, C1QTNF8, FAM229A, JARID2, DMRT3, ENSG00000267778, BRSK2, ENSG00000179277, ANP32B, ABI1, NFX1, ENSG00000270607, USP13, KCNH6, VSX2, TMED2, CGB7, TOR4A, RNA5SP283,
EPCAM, PHACTR3, CDKN3, COPZ1, PRPF39-DT, KRTAP10-11, SRGAP3, CLPTM1L, PKNOX1, B4GALT2, UBALD1, STRN4, NME2, AC006058.1, LACTB2, LINC02473, TFDP1, RBM14, FASTKD3, CTRB1, MIR4487, GNPTG, AC021491.1, F12, F7,
TUB, GUCY1B1, NELFCD, FAM222A, ENSG00000169084, RMND1, TBC1D16, WRNIP1, AC027801.1, KLHL11, TBC1D10B, NELFA, SRF, CAMP, RNF157-AS1, KIF26B-AS1, UPP2, ENSG00000263503, ENSG00000260909, PRDM16, AC073517.1, ADGRB1, THSD7A, AC015813.4, PDE7A,
SHROOM4, ACTR3, WFDC2, CCDC12, EDNRB, SLC52A1, RXRG, SMARCAD1, LMO7, IL5, AC137894.1, CAPN15, NBR1, LPGAT1-AS1, ATP6V0C, SYNGR2, TTLL1, AC005256.1, PKD1P6, AC110285.2, TMEM120A, CARD11, TXNRD2, COL23A1, ETFB,
CDT1, AHRR, ENSG00000264189, TSR3, SOX2, NECAB3, ORAI3, ELANE, NTNG1, FIG4, ENSG00000276496, LOC101927551, RBFOX3, TPI1, LINC00165, RABGAP1L, EPHA10, SNURF, COL7A1, MMP15, GPR35, NOC4L, IL18BP, CLDN15, CBLN4,
HYI, ACSF2, MKLN1, ENSG00000225745, GALNTL5, NIPSNAP2, DUSP3, ENSG00000252850, AC011509.2, UCHL5, HNRNPUL1, FZD7, PPP1R12C, PAWRP1, ENSG00000229167, TSLIG1, HPS6, PPP1CB, NCALD, EIF2D, ADAMTSL1, AC069148.1, TPD52L2, AK1, SEMA6A,
HOXC10, FGF2, ENSG00000240875, RPIA, SH2D6, USP9X, TICAM2, ACOX3, PRELID2, AL034548.1, THYN1, TESC, UFL1, MFSD12, HSD17B14, KLK4, FBXO7, ENSG00000235058, PRSS1, NUDT18, MYO15A, RBM39, MRPL10, GBA1, AC112176.1,
PAK1, AIMP1, CRACDL, TCF25, LOC441179, KCTD15, PTMA, COA6, IL4I1, PPP1R26-AS1, NKD1, ENSG00000246889, SLC26A11, NSFL1C, HPN, ELN-AS1, CEBPE, PATZ1, MYMK, SUSD4, DNLZ, CSNK2A1, DICER1-AS1, TBC1D14, SH3GL3,
EML2, MYL12A, PHF19, CDKN1A, ARPP19, TENT5C-DT, ATG9B, ENSG00000250900, IQCH, IDH2, SOCS2, LMNB1-DT, NOL3, INVS, CATIP, ENSG00000277099, CLXN, CRMP1, ENSG00000272170, AL096828.1, ANKRD13C, DACT2, KLC3, PYROXD1, RN7SL2,
UPK1B, RNASEH1, HECTD4, AL359881.3, ENSG00000179082, GABRD, POMGNT1, C1orf56, ZNF221, ZNF385C, POLG-DT, NHERF2, ABHD16B, SH2D3C, CHCT1, MLLT6, LINC02418, SKP2, CBX3, ENSG00000281741, MIR3680-1, KRTAP2-1, A1BG, S100A13, ENSG00000263809,
MYO7A, AC005229.4, EHBP1-AS1, ADAMTS18, HSD11B1-AS1, ATP2B2, CCNL1, RNU2-17P, PSAPL1, PGAP4, NUDT22, TSKU, LLGL2, JARID2-AS1, ENSG00000232281, SBNO2, SPAG16, LIMS2, MIR3154, MIR3689E, ASB16-AS1, ANAPC11, LITATS1, MPIG6B, NFKBIA,
SPTAN1, GPC1-AS1, TAFA3, ENSG00000230910, MIR625, IPO13, MSANTD3, ZBTB26, ADAM19, LEMD2, ATP2C2, RN7SL614P, FERMT1, ADCY7, TMEM91, ENSG00000231585, ZNF780A, LDB3, TSPAN15, ENSG00000255552, SORD, MIR3689D1, GPRC5D-AS1, ENSG00000261427, SCG3,
ST8SIA5-DT, DHX29, PLEKHG6, RAI14, GPRC5B, PDP2, ZNF775-AS1, ENSG00000224816, CEACAM8, DPF1, LPP-AS2, ZFAND2A-DT, CEP164, DRG2, OSGIN1, DOK1, PIK3R1, ANKRD13D, HIF3A, NEK6, DRC8, CENPBD1P, PTGIS, HEMK1, LARP6,
GET4, NGLY1, PML, MAP3K9, ATP6V1G2-DDX39B, U7, AC121757.1, TMPRSS3, PPM1N, ENSG00000260729, DDX39A, RAB11A, AC009570.1, DDR1, ENSG00000266929, FGFR4, FAM20C, SLC6A3, TEX44, ZNF511, CLK2, CCDC18, SCTR-AS1, MIR4769, TMEM38A,
AC119424.1, B3GALT5-AS1, COG8, AC067960.1, ZNRD2, IFNAR2, TYW3, LUZP1, IKZF5, EPB41L3, AC004233.2, LMBRD2, LINC01271, SFTA2, EMX1, CCDC169-SOHLH2, KRTAP5-5, AC093620.1, RALYL, PWWP2B, CLCN6, KRABD3, PRR12, SART1, PRDX1,
ATIC, DLGAP1, EMID1, CAMK2N2, ERICH1, ENSG00000174403, TBX10, MMP11, ACSL6-AS1, NANOG, PDXK, LRCH1, ZNF296, RNU4-81P, STX1A, PIGM, PHLDB2, ZNF528-AS1, INHBA, AFDN, CCDC78, ARL6IP1, CRACD, PLTP, HEBP2,
TSPEAR, ENSG00000272524, LOC124905119, ENSG00000266208, DENND5A, LOC400627, ANXA6, DCAF15, RNU6-777P, PRMT6, AL390866.1, PIK3R5-DT, LPIN3, UBE2E2, CDK6-AS1, PRDM16-DT, ECE1, PDZD8, AC092746.1, ENSG00000272145, TGIF2, ENSG00000204003, SNORA57, MIR200A, ABCC6P1,
GPR139, TMEM38B, PKIB, TECPR1, VEGFC, UGP2, LCNL1, C15orf61, NPPB, HSD17B4, ENSG00000279491, LANCL3, ABCB6, MAP4K4, UTS2R, HS2ST1, NDUFB3, ROM1, AGRN, CHD9, ENSG00000257137, LRRC55, LINC00917, MNT, ENSG00000255872,
INPP5B, FOXB2, MXRA7, PLPP5, KCND1, ANO9, SNTA1, IL34, MIR3689A, ME1, RNU7-56P, AMDHD1, BAZ2B, ENSG00000230201, TFAP4, CLDN10, FOXI1, TMEM203, ENSG00000225193, LOC124900193, RHBDD3, TSPYL2, F2RL3, MFNG, AC021506.1,
RNY3P11, RBM26, EPO, AL022341.2, RIN1, SFT2D1, MSH6, TBC1D8-AS1, AC010336.1, ACSF3, SCNN1B, PSME2P3, ENSG00000261606, AL772337.2, CCNA1, LOC100652758, SLC27A1, ENSG00000277460, TEKT2, ABHD13, IGSF8, GALNT10, ENSG00000233529, GALNT17, MMP17,
GGH, RASA4, SDC4, NME1, ATF5, TMEM179B, ENSG00000236153, DNAJB8-AS1, TMEM79, MAPK8IP3-AS1, HEXA, ITFG2-AS1, BLCAP, ENSG00000239641, LOC124902568, BCR, GRIN1, RTN2, DDX6, ACOT7, ARHGEF25, DUSP16, DNAJC2, RUMY1, ENSG00000181135,
PAX2, AC013565.3, APOLTP, NUDT14, BPTF, S100A6, ZMYND8, CYFIP1, POLG, LINC02249, TAF9, ZFAS1, MYH14, KCTD7, SLCO4A1, FNIP2, ARMC6, PAOX, AC008641.1, SPON2, NLE1, R3HDML, SYNM, GPBP1L1, STAT6,
PCED1B, GPSM2, FURIN, PHKA1, BIN1, C1RL-AS1, UBE2I, TRIM14, KLHDC2, SLC26A1, DNAJC7, UBE2L3, TMUB2, MTPAP, NAA60, ATP5MJ, RPL7L1P16, CIMIP5, SFRP2, ZNF226, ENSG00000255916, AC005606.2, ENSG00000277782, DHX37, GLIS2-AS1,
LINC01503, FAM149A, ENSG00000280154, TMEM253, CHRND, CD7, ZNF491, ENSG00000231920, CD151, ENSG00000268049, ZBTB7C, ATP1A2, NDUFA6-DT, MIR4783, MIR4497, GATM, ASIC1, SDC3, RNA5SP75, RORB, KDM3B, ACY3, COL22A1, ENSG00000237797, GAPDH,
ENSG00000257512, FOXF2, CCDC190, EIF3E, NECAP2, PIPOX, CALB2, DNAI3, ENSG00000263293, GPR146, SYNDIG1, SLC43A2, DIP2C-AS1, KREMEN2, VCAN, LRRFIP1, FAM120B, LINC01285, JPH3, RNF34, ENSG00000254333, VIRMA-DT, AC136618.1, EVPL, AP1S3,
ENSG00000280303, LOXHD1, DLL3, MIR4265, APC2, ATP23, PROP1, PLCD1, ENSG00000235363, ELF2, ETNK2, B3GNT7, LOC107985532, ENSG00000266950, RNA5SP532, ENSG00000252139, ACBD4, PRELID3A, DAZL, EAF1, IGLV1-47, IFNLR1, TNS4, ENSG00000260702, ESPN,
ENSG00000279771, RPL26L1-AS1, MAZ, GOT1L1, ENSG00000224963, H3-3A, FBLN1, CRHR1, KLHL29, AP4B1, LOC102546299, AMZ1, TMPRSS6, ARHGEF10, LRRN1, DNHD1, MGRN1, ENSG00000278380, GPATCH11, LOC100289230, JAG1, PELP1, LINC02593, F13A1, AC084018.1,
GRIA4, ENSG00000259347, DHRS4L2, CORO7, IRAG1, MAN1A2, PPP2R5C, ENSG00000272693, CD79B, AC127496.5, KIAA1671, RIPOR1, ENSG00000270780, MIR3188, TP53I11, STX8, ZNF48, PRR14, LINC01198, ENSG00000246334, AAMDC, NFE2, RHCG, SKIDA1, LRP5,
LRRC32-AS1, FASTK, MAN2B1, LINC02590, FLNA, CSPG4P13, INTS5, SYT6, URGCP-MRPS24, AL359532.1, CSKMT, CRACR2B, MINDY2, CABP7-DT, TNNT3, BNIP1, ENSG00000273998, AC005225.2, ENSG00000261487, ARHGEF4, OPRL1, CLPSL2, UNC5C, MYO5B, NDUFAF3,
ZNF580, AC012317.1, RASSF7, AC099676.1, FUOM, ISCA1, ARSI, CHRD, SCARNA2, CACNA2D4, ENSG00000227953, MTTP, ANKRD33, MIR618, ERBB2, PLB1, AC017100.1, SMYD5, ZNF444, ENSG00000280426, TSPOAP1-AS1, DLK1, MINAR1, ARRDC2, RBMS1,
CD19, ENSG00000274798, PPP1CC, PCGF2, AC055716.3, HDAC4, VPS52, FABP5P3, LRRN2, PCIF1, NEU4, GCC2, CLMP, SHTN1, TGFB1, LOC101926907, LOXL2, AC008406.3, ANKFN1, FDXACB1, TAL1, TOLLIP-DT, MPP2, AHCY, OVOL1,
PRKCSH, JMJD1C, HOATZ, SAMD10, CCKBR, SRP54, PPM1M, FSIP1, ENSG00000234494, PAWR, CERT1, SUPT7L, ENDOV, AC025810.1, AC004771.3, YAP1, MIR1260B, AIP, CWH43, DZIP3, CASTOR3P, ENSG00000279077, PPFIBP2, GSN, ENSG00000231643,
AC025271.3, CCNB1IP1, MBD2, ENSG00000267713, LCN6, TMC4, DSCAML1, RNF208, KAT6A, BBX, SNORD54, SERPINF1, IGSF9B, HOXD3, RNF186-AS1, CCHCR1, AC020656.2, TPGS1, MIR933, FBXO34-AS1, BACE2, DHRS12, FOXP4-AS1, FUT3, MN1,
SACK1A, MAN2A2, TARDBP, CLASP1, NEBL, ADRA1A, AL158211.3, EIF3J-DT, ATP2B1-AS1, PSME2, PAX4, FADS2, TDRP, ERF, TNFAIP2, AC005523.1, PTPN21, MALL, ZFP69B, MAN2B2, INAFM2, OR1X1P, SUPT4H1, SALL1, SLC2A8,
CCDC97, ABAT, ELN, TRBJ2-2P, ZNF121, ENSG00000230124, GPATCH4, CHD5, ENSG00000235121, LRRC27, AF129408.1, AL137060.3, ENSG00000264834, HEATR5B, ENSG00000255007, LIF-AS2, RAX, UNC93B1, PIK3R5, MIR4632, ADAM8, MSI1, MAPK3, LAMB3, ZNF786,
ENDOU, CHRNG, ZNF710-AS1, ENSG00000257985, SELENOF, PRR36, ENSG00000262920, ENSG00000250244, PGAM1P5, DPY19L2P2, ADGRE2, TXNDC12, MBP, KLHL9, PDZD9, RPS2P37, URGCP, PEX10, MADD, ZNF320, SNCB, LRP6, GABARAP, LY6E, KRT80,
IFNWP9, EZR, INF2, UBR4, DBP, SCGB3A1, ANXA9, HES5, FPGS, ENSG00000228146, MAP3K5, DNAJB2, STPG3, KIF23-AS1, ENSG00000271119, MAP7D3, AL139246.5, ZNF358, CAST, ERC1, JDP2, CECR2, TRIM9, ELL, LZTS2,
AP003119.3, TLE5, CENPM, RUSC1, ANKRD13C-DT, CFAP97, TMEM135, CDK18, AC010422.2, AC114321.1, AC023794.5, LBH, ENSG00000111671, SKI, FAM117B, UVRAG, CCDC88A, IDUA, C2CD4B, KANK1, MADCAM1, AP001189.3, ENSG00000124593, FIGNL1, NTAN1,
PPP1R42, AL132655.3, KCND3-AS1, TSPEAR-AS1, OSBP2, PDGFRA, ENSG00000239500, TEDC1, ENSG00000247699, AL157888.1, PTGES2, DRC9, SLC35E4, TARS1, AR, AP003064.2, ENSG00000259342, LARP1, LLGL1, PBX3, ENSG00000269019, TPRXL, NAGLU, SLC26A6, ACBD7,
IGFN1, EDEM1, HIBCH, AC006026.3, CRABP2, PSMD2, RUNDC3A, B3GNT2, ISG20, TSG101, ENSG00000277966, ACIN1, ZMIZ2, POLR2J2, HORMAD2, SPDL1, SYT2, CIRBP, FOXA3, NOVA2, MIR183, LOC124905349, SYT8, TBCD, GUCY1A1,
ARFGAP2, LOC124900217, PRR5, ADAMTS7P4, PTOV1, ZNF780B, TENT4B, MYOD1, TMTC4, CITED4, SLA, EEF1A1, LINC01152, ZBTB34, SGMS1, AC015802.1, SLC39A6, CLDN14, ENSG00000256196, MPC2, JUND, SMIM22, VPS72, WT1-AS, ENSG00000137843,
DDOST, SPSB1, EXOC7, TRIM67, DACT3-AS1, SMARCE1, AL354892.3, SENP1, HPAT5, GPR68, SLC16A10, KCNQ1OT1, NAT14, EDN3, ADCY2, POLR1G, POLD4, SOCS6, RGS2, LINC03143, FTCD, SUPT5H, KCNA5, RNU6-103P, MIR3689C,
MAP3K9-DT, ARRB2, YAP1-DT, FMC1-LUC7L2, AC084018.2, ENSG00000253269, CCDC150, ARVCF, KIF17, CER1, IGLC7, NTN3, DDX11, AC092171.2, ABCD4, RAVER1, ENSG00000172971, STAM-DT, MEF2C-AS2, MZT2B, ZDHHC18, AP4E1, MYL5, MPST, CLTB,
ADAR, INSIG1, TNRC6A, TMEM200B, ENSG00000223475, AC099684.3, AC093503.1, LINC02022, DDX54, LTF, RN7SL45P, RAD23B, RAB21, ZNF140, ENSG00000262560, SLC25A4, USP8, ATG16L2, CEP295NL, TAS1R3, CACTIN, TBL1XR1, ENSG00000267002, AGAP3, PROM2,
TTC17, ENSG00000105889, RBBP9, QSOX1, AC009097.2, ECH1, NOL4L, ZSWIM6, TWIST1, ZNF559, ZFP36L2, C8orf58, RUFY1, GNG3, ANKRD11-AS3, LKAAEAR1, ISYNA1, SMOX, C19orf67, GATAD2B, APLF, TRAPPC1, SPAG1, IFI16, DNAJA2
